# Synovitis, Acne, Pustulosis, Hyperostosis, and Osteitis Syndrome

Organism: Homo sapiens
Source: DisGeNET, all sources
Class: Disease or Syndrome

Score 0.3 or more (5):
- MDM2 (MDM2 proto-oncogene)
- TNF (tumor necrosis factor)
- TP53 (tumor protein p53)
- PSTPIP2 (proline-serine-threonine phosphatase interacting protein 2)
- CDKAL1 (CDKAL1 threonylcarbamoyladenosine tRNA methylthiotransferase)

Score below 0.1, mostly text-mined (10):
IL17A, IL23A, DPEP1, IL4, IL6, LPIN2, SMUG1, IL23R, ADAM5, MUC19

UMLS: C0263859
